microRNA set: NONMMUG019339
Species: Mus musculus
Database: miEAA, NPInter mature

microRNAs (6):
- mmu-miR-183-5p
- mmu-miR-185-5p
- mmu-miR-3473a
- mmu-miR-423-3p
- mmu-miR-6921-5p
- mmu-miR-882
